PDPK1 (3-phosphoinositide dependent protein kinase 1)
Homo sapiens, KEA3, STRING.bind library

Content: physical partners from STRING

Interacting proteins (70):
- SH3PXD2A (SH3 and PX domains 2A)
- SH3PXD2B (SH3 and PX domains 2B)
- RHOB (ras homolog family member B)
- MTOR (mechanistic target of rapamycin kinase)
- PIK3CG (phosphatidylinositol-4,5-bisphosphate 3-kinase catalytic subunit gamma)
- TRAF6 (TNF receptor associated factor 6)
- DSTYK (dual serine/threonine and tyrosine protein kinase)
- AKT1 (AKT serine/threonine kinase 1)
- RIPK1 (receptor interacting serine/threonine kinase 1)
- LRRK1 (leucine rich repeat kinase 1)
- PIK3R1 (phosphoinositide-3-kinase regulatory subunit 1)
- AKAP6 (A-kinase anchoring protein 6)
- PKN2 (protein kinase N2)
- A1BG-AS1 (A1BG antisense RNA 1)
- RIPK3 (receptor interacting serine/threonine kinase 3)
- MLKL (mixed lineage kinase domain like pseudokinase)
- MAP3K20 (mitogen-activated protein kinase kinase kinase 20)
- PIK3CA (phosphatidylinositol-4,5-bisphosphate 3-kinase catalytic subunit alpha)
- PRKCQ (protein kinase C theta)
- NPRL2 (NPR2 like, GATOR1 complex subunit)
- LRRC4 (leucine rich repeat containing 4)
- BCL10 (BCL10 immune signaling adaptor)
- AKT3 (AKT serine/threonine kinase 3)
- PRKCZ (protein kinase C zeta)
- AKT2 (AKT serine/threonine kinase 2)
- SRC (SRC proto-oncogene, non-receptor tyrosine kinase)
- MALT1 (MALT1 paracaspase)
- GRB14 (growth factor receptor bound protein 14)
- HSP90AA1 (heat shock protein 90 alpha family class A member 1)
- PIK3C2G (phosphatidylinositol-4-phosphate 3-kinase catalytic subunit type 2 gamma)
- PIK3R2 (phosphoinositide-3-kinase regulatory subunit 2)
- PKN3 (protein kinase N3)
- RHOC (ras homolog family member C)
- BOLA2 (bolA family member 2)
- TNNI3K (TNNI3 interacting kinase)
- PIK3C2B (phosphatidylinositol-4-phosphate 3-kinase catalytic subunit type 2 beta)
- RIPK2 (receptor interacting serine/threonine kinase 2)
- BOLA2B (bolA family member 2B)
- MAP3K7 (mitogen-activated protein kinase kinase kinase 7)
- MAP3K9 (mitogen-activated protein kinase kinase kinase 9)
- SGK3 (serum/glucocorticoid regulated kinase family member 3)
- INSR (insulin receptor)
- PIK3R3 (phosphoinositide-3-kinase regulatory subunit 3)
- PKN1 (protein kinase N1)
- RPS6KB1 (ribosomal protein S6 kinase B1)
- RHOA (ras homolog family member A)
- SMG1 (SMG1 nonsense mediated mRNA decay associated PI3K related kinase)
- PRKCH (protein kinase C eta)
- RIPK4 (receptor interacting serine/threonine kinase 4)
- MAP3K11 (mitogen-activated protein kinase kinase kinase 11)
- PBK (PDZ binding kinase)
- STRAP (serine/threonine kinase receptor associated protein)
- LRRK2 (leucine rich repeat kinase 2)
- CARD11 (caspase recruitment domain family member 11)
- WDR5 (WD repeat domain 5)
- ANKK1 (ankyrin repeat and kinase domain containing 1)
- PIK3CD (phosphatidylinositol-4,5-bisphosphate 3-kinase catalytic subunit delta)
- PIK3C2A (phosphatidylinositol-4-phosphate 3-kinase catalytic subunit type 2 alpha)
- MAP3K21 (mitogen-activated protein kinase kinase kinase 21)
- CLDN18 (claudin 18)
- MOS (MOS proto-oncogene, serine/threonine kinase)
- MAP3K10 (mitogen-activated protein kinase kinase kinase 10)
- PIK3CB (phosphatidylinositol-4,5-bisphosphate 3-kinase catalytic subunit beta)
- PIK3C3 (phosphatidylinositol 3-kinase catalytic subunit type 3)
- INS (insulin)
- PRKCD (protein kinase C delta)
- PRKCE (protein kinase C epsilon)
- RAC1 (Rac family small GTPase 1)
- TAB2 (TGF-beta activated kinase 1 (MAP3K7) binding protein 2)
- PRKDC (protein kinase, DNA-activated, catalytic subunit)
